# GO0007154 cell communication

Organism: Rattus norvegicus
Source: miEAA, miRWalk GO mature

microRNAs (1):
rno-miR-1-3p
